Organism: Saccharomyces cerevisiae S288C
Source: Saccharomyces Genome Database phenotype annotations

Genes whose perturbation gives this phenotype (1):
- ETP1 (Etp1p): null, classical genetics, decreased induction of ACR3 mRNA during exposure to As(III), reaching only ~60% of maximal induction PMID:35323907

Phenotype: RNA accumulation: decreased (sodium arsenite)
Parent terms: is a RNA accumulation: decreased
